Disease: nicotine dependence
Species: Saccharomyces cerevisiae S288C
Database: Alliance of Genome Resources disease annotations
Description: A substance dependence that is characterized by a physical dependence on nicotine.
Identifier: DOID:0050742
Synonyms: Nicotine Use Disorder; Tobacco Dependence; tobacco use disorder
Parent terms: is a substance dependence
Evidence codes: IEA electronic annotation

Associated genes (8):
- BUD5 (Ras family guanine nucleotide exchange factor BUD5): implicated via orthology, IEA based on RAPGEF3 (Hsa)
- KOG1 (ubiquitin-binding TORC1 subunit KOG1): implicated via orthology, IEA based on RPTOR (Hsa)
- MUP1 (Mup1p): marker via orthology, IEA based on Slc7a11 (Rno)
- MUP3 (Mup3p): marker via orthology, IEA based on Slc7a11 (Rno)
- RAD52 (recombinase RAD52): implicated via orthology, IEA based on RAD52 (Hsa)
- SAC6 (fimbrin): implicated via orthology, IEA based on LCP1 (Hsa)
- SAP1 (putative AAA family ATPase SAP1): implicated via orthology, IEA based on FIGNL1 (Hsa)
- YTA6 (putative AAA family ATPase YTA6): implicated via orthology, IEA based on FIGNL1 (Hsa)
